GO term: diacylglycerol O-acyltransferase activity
Species: Bos taurus
Database: Gene Ontology annotations
Description: Catalysis of the reaction: acyl-CoA + 1,2-diacylglycerol = CoA + triacylglycerol.
Identifier: GO:0004144
Parent terms: is a acylglycerol O-acyltransferase activity
Aspect: molecular function
Evidence codes: IBA biological aspect of ancestor; IDA direct assay; IEA electronic annotation; ISS sequence or structural similarity

Genes annotated directly (6):
- DGAT1 (diacylglycerol O-acyltransferase 1): enables, IDA (occurs in mammary gland epithelial cell) PMID:18704537; IEA; IBA; ISS
- DGAT2 (diacylglycerol O-acyltransferase 2): enables, IDA (occurs in mammary gland epithelial cell) PMID:18704537; IEA; ISS; IBA
- DGAT2L6 (diacylglycerol O-acyltransferase 2 like 6): enables, IEA
- LOC618076 (2-acylglycerol O-acyltransferase 3): enables, IBA; IEA
- MOGAT1 (monoacylglycerol O-acyltransferase 1): enables, IBA
- TMEM68 (transmembrane protein 68): enables, IEA; ISS
